malate transmembrane transporter activity
Mus musculus, Gene Ontology annotations

Enables the transfer of malate from one side of a membrane to the other. Malate is a chiral hydroxydicarboxylic acid, hydroxybutanedioic acid. The (+) enantiomer is an important intermediate in metabolism as a component of both the TCA cycle and the glyoxylate cycle.

Identifier: GO:0015140
Parent terms: is a C4-dicarboxylate transmembrane transporter activity
Child terms with annotated genes: oxoglutarate:malate antiporter activity (1)
Aspect: molecular function
Evidence codes: IBA biological aspect of ancestor; IEA electronic annotation; IMP mutant phenotype; ISO sequence orthology; ISS sequence or structural similarity

Genes annotated directly (2):
- Slc25a10 (solute carrier family 25 (mitochondrial carrier, dicarboxylate transporter), member 10): enables, IMP (occurs in mitochondrial inner membrane) PMID:16027120; IBA; ISO; IEA; 2 more
- Ucp2 (uncoupling protein 2 (mitochondrial, proton carrier)): enables, ISS; IEA; ISO

Further genes annotated to more specific terms (1):
Slc25a11
